Postaxial Polydactyly, Type A1
Rattus norvegicus, Rat Genome Database disease ontology annotations

Identifier: DOID:9003488
Synonyms: GLI3-RELATED POSTAXIAL POLYDACTYLY; PAPA; PAPA1; Postaxial Polydactyly B; Postaxial Polydactyly, Type A; Postaxial Polydactyly, Type A1/B
Parent terms: is a Postaxial Polydactyly
Evidence codes: ISO sequence orthology

Genes annotated directly (4):
- Rpgrip1l (Rpgrip1-like): ISO PMID:17558409
- Gli3 (GLI family zinc finger 3): ISO from CTD; ISO from OMIM; ISO PMID:24667698; 2 more
- Ccnd2 (cyclin D2): ISO from CTD PMID:29642246
- Cibar1 (CBY1 interacting BAR domain containing 1): ISO from ClinVar PMID:25741868; ISO from CTD PMID:30395363
